Gene list: PMC4634137-ncomms9549-s7.xlsx-ZF Hair Cell data-Unnamed 1 CREBZF
Species: Homo sapiens
Database: Enrichr library Rummagene transcription factors
Study: PMC4634137
Set type: gene sets mined from supplementary tables of open-access papers
Resource: https://rummagene.com/

Genes (1964):
PLXNA2, CYLC2, DNAJC14, AVL9, SLC22A14, CCDC88C, TTC7B, RASIP1, MEX3A, LYAR, PIGM, SNX20, KIF4A, SERINC3, AHSG, ZNF414, EPS8, RHOBTB3, RPS6KL1, DOK4, EME2, C1QBP, GALNT17, KCNE1, TBC1D13,
INCENP, CD200R1L, DEAF1, ASXL1, EPHB1, PLEKHM1, GPX2, NDNF, DNAJA4, UQCC5, KCNA7, LDLRAD2, PPP1R2B, TNIP2, KRTCAP3, CINP, TTYH1, TEP1, AGAP2, RIPOR3, PLEKHA6, LAMA1, PJVK, TGIF2, ZDHHC22,
FAR2, C2CD3, MRPL58, ZC3H4, ARSJ, RBM47, FCF1, MIS12, TMEM184C, CNOT2, MRPL47, GPATCH3, TUB, ZDHHC11, VASH1, ENGASE, SRCAP, NFKBIZ, CTU1, ST6GALNAC2, DNAJB9, OLIG3, ITPRIPL2, PRRT2, TBC1D14,
KBTBD2, IDH2, LUZP1, UTRN, SLC36A4, CBFA2T3, RPS27L, GPANK1, ZFTRAF1, XPO5, NR1H3, CCDC34, DPY19L3, TBCC, POLE4, GSTZ1, STXBP4, RPRD1A, SHC1, RANGRF, ATP6V0E2, DPH3, CFAP184, SHF, SEC16B,
RPS6KA2, PPP1R21, YEATS2, CKAP2L, KIF4B, CLMP, CSNK2A3, ITGAM, ADAMTSL5, F8A3, INO80B, STT3B, NBL1, FBXL7, GTF2A2, FKBP15, EFCAB6, ALKBH8, BEND2, GLDC, CCDC110, BCORL1, ITGAE, BCL6B, SLC35A2,
FHOD1, MKI67, TMEM43, PPP1R2, OGDHL, NECAB3, WDR81, CMSS1, BOLA2, SEC16A, R3HDM4, CD200R1, ATXN1L, PCIF1, PPP2R5C, PIGG, MTCL2, WDR19, SH3BGRL, TRAK2, DQX1, ARMC5, FAT2, RHBDD1, MRPS9,
TMCO6, CCDC92, IGFLR1, ASPHD1, RBM12B, GCA, TATDN1, ALPP, NAGK, GAREM1, STX18, PSPH, DERPC, PARP9, LRP10, SAYSD1, CAPN15, HPCAL1, UBXN2A, MNMIP1, THEMIS2, PYURF, CDK4, SLC22A16, TMEM248,
NHSL2, CHST5, CAPN10, ATP6V1C2, EFS, CCDC39, ARID5B, SLC35A1, TMEM101, CCSER1, MRPL21, NFKBIB, NAT8, DGKE, DENND4B, TOM1L2, NDFIP2, PMF1-BGLAP, TRIM59, LMTK3, NGEF, FAM107A, RNF222, CLCN4, POU2F3,
QPCT, CRY2, ORC4, C2CD2, NUDT7, PPP1R16A, NARS2, PEX11G, CD9, TMPRSS7, DAGLA, XYLB, ATP5MF, ILKAP, RPL31, PXMP2, ASIP, ITGB1BP2, GAB2, TRAF3IP2, TSPYL1, SNRNP200, GBA1, SARNP, TUT7,
CDCA2, PRSS16, TTC38, NSUN7, NDUFC2-KCTD14, RINL, SLC29A3, FOXO4, SCGN, CHCHD5, CTC1, RUMY1, EDEM3, ZNF335, NFKBID, ADAM33, CHDH, SLC27A3, ADGRA3, RBM25, C4A, ZNF512B, MFSD1, SAC3D1, CD209,
TAMM41, ALPG, HECTD4, SMPDL3B, MRPS21, DDX12P, PPP1R35, HPGD, APOM, TNFRSF25, TRAFD1, RPL29, ATP8B1, PLA2R1, KIF20A, AP5M1, PMF1, VGLL3, DTX3, UBE2QL1, LAMTOR4, ACSL6, GOLM1, ESCO1, LTBP1,
STBD1, SLC19A1, POLG2, MINDY4, RMDN2, ATXN7L1, SUSD3, PIGW, FOS, AMDHD1, SLC22A3, KLF14, ARID3C, ZNF507, NAXD, MTSS1, ERGIC1, MARVELD3, TMEM186, RPUSD4, WBP11, SYT15B, TATDN3, PARP14, ZMYND10,
NFRKB, PSMG4, IKBIP, OSBPL8, CD68, EPHA5, CBFA2T2, MBTD1, CEP152, KCNG1, SLC16A13, RPL37A, SLC6A3, HGSNAT, GRB7, ZSWIM8, PARP12, CIB3, AFF2, PLLP, TSLIG3C, CDS1, TENM1, POU6F2, GEMIN8,
CREG1, MEOX2, ANTKMT, HSD17B4, SEMA4D, NTN4, ACTR3B, NUDT8, HACD1, LBH, SIK1, RNF167, MICOS10-NBL1, WDPCP, AIMP2, NSUN6, LMF1, FCHO2, RORC, PMM1, SLC35G1, ZDHHC11B, ANKRD39, PHKB, TIMM22,
NFX1, SCO1, LRRC61, ORAI2, OMA1, LUC7L3, SUN2, ECEL1, TRPT1, TULP2, NUFIP1, RNF208, LRFN3, MLIP, BCL2L14, F8A1, CERKL, GDPD2, GPHRB, RHNO1, GLOD5, ALX3, TENT4B, PTAFR, MSH4,
KEL, SOWAHD, GSKIP, FAIM2, TARS2, POF1B, ICA1, BUB1B, CARMIL3, PARP10, PHTF2, SLC19A2, IZUMO1R, NEK10, SKIDA1, NFKBIL1, TGFBR3L, SEZ6L2, TAPBPL, TCTN2, COQ7, TBC1D30, CNTN6, OAT, TM2D2,
ZZZ3, HAP1, CHTF8, MEX3C, PLEKHM3, SERPING1, RAB3IL1, CKAP4, RNF38, SLC44A4, LENG9, KIF20B, AP3B2, DCAF8, CAMKK2, ATP6V0E1, VAV2, NAGPA, YRDC, DOCK10, FBXO34, TOR3A, CENPK, RPUSD2, ERFE,
BUD13, STAMBPL1, MCC, ALG11, STARD10, NPAS3, CHST6, GFRAL, DNER, FBXO41, PHLPP1, H1-6, CDKN2AIP, CDK5RAP1, CEP85, FAM124B, PCBP4, RECQL5, COL12A1, PRODH2, NBEAL1, ENKD1, CCDC30, OSGIN1, CCDC174,
HDX, DENND1A, LRCH3, ACLY, PIGV, ZNFX1, PNPLA2, LRRC45, KTI12, FOXJ3, CKAP2, SNAP47, TMEM97, UNCX, NOP9, MNT, DSCAML1, SPG7, RELL2, PTPRR, NOD1, COQ5, PAQR9, BPTF, PHF3,
PHKA2, GTSE1, DUSP21, SNED1, ARHGAP9, CDC50B, MAP3K1, PKP4, PCNT, SLC33A2, GPX8, ATAD2B, SMUG1, ACTC1, GTPBP8, ODAD2, NXNL1, IER3IP1, DTX2, ZFHX2, FAAH, AGO1, PIDD1, KCNH4, REPS2,
COX14, ANKRD27, MAN2B1, BEND7, ADAMTS17, KLHDC3, VWA7, SH2D2A, GPATCH2, USP31, PTPN6, TMEM131, GTF3C1, ITGB2, ZNF618, ADRA1D, ABCC1, ZNF217, APOL1, SLC17A3, PDE8B, KXD1, TMEM200B, MAP3K6, NFATC4,
PRR7, GPR152, ARHGEF5, NDUFB2, PPP1R15B, SENP2, ITGA4, MIS18BP1, RFK, KANSL1, CFAP57, WDR89, AGPAT5, ZDHHC21, TRIP6, RNPEPL1, NPC1L1, AP2A2, KCNJ15, WWC1, MTMR11, TNFRSF11A, ALPI, INSM2, CHST15,
KIF21B, CARD14, NCKAP1L, ASCC3, HSPA12A, AGAP1, SMARCA1, FOLH1, RSPH1, TOB2, MRGBP, PEA15, IFT74, GMIP, MSANTD2, ODAD1, PDGFC, MUC4, MIA, ERCC6L2, SHKBP1, GGT7, HPS6, ARHGAP33, APOL2,
STRC, LZTS1, ALKBH4, H6PD, FAM149B1, ALDH1L2, CDPF1, SPATA7, TONSL, P2RY6, ABT1, FAM161A, FBXL17, MCRIP2, PLEKHG4, SCAMP3, NPR2, WDR1, DHX58, PITHD1, RBSN, GUCY1A2, GIPR, MRPS26, LYPLAL1,
ATG14, RBFA, PRR13, JAKMIP1, UNC13D, MTFMT, FAM174B, LIPT2, DAPK1, EML6, SRSF7, ASPH, LANCL2, MYCBP, DLEU7, PARM1, RSPH10B, APBB1, NMI, FOLH1B, ITGAL, B4GALT3, NRSN2, FASTKD2, OBSCN,
PRR5, METTL15P1, CENPT, MAN2A2, CNNM3, TEKT1, SASH3, RPL38, IL16, DRC7, CRIP3, FAM110D, P3H2, MREG, PFDN4, SHISA5, PTS, DNAH5, AP1AR, TPPP2, TCF24, SLX1A, CENATAC, CFAP44, SEC24B,
CDCA4, AP5Z1, UTP14C, EPHB6, POLD4, GUCD1, RNF214, FBN1, IFITM10, HNRNPUL2, INPP5D, GEMIN6, ATF6B, MAN1A2, TBKBP1, NUP42, PAM, ANKMY1, MAP6D1, TMEM138, TMEM38B, FAM124A, TMEM63C, ESPL1, SS18L2,
CLIC6, PHYKPL, LRRC73, IL4I1, PIGN, UBA7, ABCF3, RAB21, GALNT6, PRRC2B, ARHGAP25, DIAPH1, RUMY4, PDCD1LG2, FRG1, TRAF3IP3, MTERF2, SECISBP2, FBXO38, APC2, NTAN1, GSE1, SURF2, PPP4R3B, RAB43,
ATP9A, DDX11L8, GPR156, ADAM22, SIPA1, PRKDC, GALNT3, WNK3, NFE2L1, MRC2, CCDC86, TMEM132A, RASSF3, OTUD7A, PHTF1, RPS17, MRPL2, TBC1D2, TMEM116, MFAP3L, DXO, ZFP64, AADAT, OXSM, DYNC1H1,
NAPSA, FAM168B, ARHGAP40, GRM4, YAE1, UQCC2, FNBP4, DGKG, PPP1R2P1, HID1, RPS6, PPP1R15A, SHLD2, STRN, SOX13, INTS4, PLCL2, TBC1D8B, DEDD2, ASXL2, SH2D4A, POLRMT, SLC6A13, SNRPGP15, GARNL3,
RERG, C5AR1, TMEM132E, DYNLRB2, SPA17, SDHAF1, RPGRIP1, SPDL1, RDM1, WBP2, MRPS17, TBC1D10C, DOCK6, KBTBD11, NHLRC3, SBK1, PLCB2, BRCA1, TLNRD1, ATP10B, WDSUB1, ERO1B, INPP1, POLQ, NAT14,
RUNDC1, CCNT1, WRNIP1, ACSBG1, VKORC1, AFG3L2, KCTD17, B2M, UBE2S, SLC6A7, PPP1R1B, AVPI1, CHSY3, SHB, CEP120, APBB3, SLC38A9, UNKL, CDH26, RILP, PALLD, HHIPL2, SLC4A8, GABRB1, KIF9,
PLEKHG3, POLR2H, SECISBP2L, CORT, CHST7, ENOX2, VWA3A, UBA6, PEX6, GINS4, SDR39U1, TOX2, TSEN34, HERC1, CFAP53, DNMBP, RNF169, ANGPT2, NDUFB1, EOGT, RELL1, ARSG, TNRC6A, EFCAB10, SYNE3,
POLR2K, AVIL, ABTB1, WASF1, ADAMTSL3, RUFY1, PAOX, CHD6, FBLIM1, NDUFA3, OGFOD3, MANEAL, SLC13A4, LRP4, PDPR, TUBB1, ISCA2, DDX24, HAUS4, FCSK, ADAMTS12, ZNF580, CEP250, MRTO4, ADAMTS3,
MMP21, SNRNP25, C2CD4A, DNAL1, STARD7, LIX1, SLC6A14, TMEM102, TMEM218, ECT2L, CFAP45, CCDC150, SRGAP3, ECE2, FBXW12, TPP2, RBBP8, PPP2R5B, LRRC71, PDILT, ZNF821, SYNRG, PTBP3, EHD4, FBXO28,
OARD1, FAM3D, CRTAM, MAN2C1, PELI3, TMEM255B, MAP4K1, RECK, CRIP2, INTU, N4BP2L1, PMVK, BBX, SLC7A5, TESPA1, CCDC61, CREB5, SUSD4, CEP135, SMC6, GID4, HS2ST1, ACER3, RABEPK, DPH3P1,
NDUFAF7, NUP62CL, CA10, BRK1, MBLAC1, IPO11, MRPL18, GPSM3, ELMO2, IQSEC2, RASGRF1, MRS2, CFAP46, GIT1, NEURL1B, NUFIP2, EHBP1, THBD, MYOCD, RALGAPB, SLC16A8, PAXBP1, PROCA1, SDE2, PUSL1,
SCYL2, ARMC3, ARL8A, NTN5, FRMD4A, ADAP1, RAPGEFL1, LRCH1, CDK14, KNCN, KDM3B, SLC39A14, PSMB10, SNAPC2, RETREG1, SCARF2, METTL9, HPDL, GPAA1, DNAI3, AP5B1, ZBTB41, TBC1D10B, FDFT1, ANKS3,
USP32, PLEKHJ1, FRMPD3, CECR2, HEATR6, NRDE2, MTA1, MANBAL, ARHGEF17, SH2B2, UBL4B, SUOX, EIF2A, SLC4A7, FDXR, FYB1, IRS2, NOP53, MDC1, GATC, OTOP1, IWS1, ADGRG3, GAS2, LIMD2,
MRPL52, USP6, DPEP1, ZXDA, DBNDD1, TIMM21, TAF15, THUMPD1, RBM26, GRXCR2, DNAH2, COMP, CACFD1, SEMA4C, MON2, ZBTB7B, LTBR, CCDC117, CASS4, SORCS2, PICK1, TRMT10B, FSD2, DLC1, APBA3,
SPSB3, PRSS23, PITPNM2, CEP350, CNTN4, LTB4R2, OXLD1, CPN2, CIDEC, RTF2, GANC, AFAP1L2, NDUFB7, TMC5, F8A2, MCM8, CHST13, METTL25, RAI1, TRIM67, SON, FANCA, GLP2R, FAT3, PCDH12,
P2RY14, MSRA, THEM4, ACSF3, MOSMO, MRPL4, SLC45A1, CATSPER1, NAGS, RUMY2, GIN1, HEMK2, EGFL6, STMN3, AMOTL1, SNRPG, TXNL4B, SKIC8, SPAG17, FASTKD5, TMEM201, MDH1B, PDE3B, CDA, TNFRSF11B,
HTR2B, MTBP, TTC34, PGAP4, METTL15, TMEM71, ITFG1, COX18, EEF1AKMT2, TRPM6, EIF1AD, PRKAB2, FJX1, DGKI, BCL10, SLC2A13, RAP1GDS1, WDR93, TIMMDC1, KATNBL1, SRFBP1, SACK1E, ANKRD42, HEXD, BNC1,
TULP3, SIRT4, TMEM220, IGSF3, IL1RAP, MAP3K13, RNF122, PKLR, OBI1, MYO1D, ARAP2, FBXO4, OIT3, TMEM45A, NAGA, REV1, RPAIN, ARSB, MALSU1, RBL2, AKR7A3, CC2D1A, XAF1, NPAT, TUBGCP6,
CEP192, KANK4, CCDC137, KCTD20, FAM53C, LRBA, MPC1, MUC17, SACM1L, TIFA, CDK5RAP2, PRDM12, HYPK, AK1, SLX1B, DNAJC25, TADA1, CLIP3, RBM7, IKZF4, WDR44, AGO2, PDRG1, PNKP, SGIP1,
PLEKHG1, ARHGEF38, ANXA9, MMP23B, CNIH4, QSOX2, EPB41L1, IKZF2, UTP14A, LSM5, SV2A, EPN2, GZF1, SHC3, RNF144B, PKDCC, DNAH10, LHX3, QKI, UPRT, MAP4K4, NDST1, ANO10, FBXO46, PPP1R3E,
CDH19, STPG2, PPM1J, PGAP3, INO80E, CPEB2, NCSTN, APOOL, NAT8B, CRTC3, RNF112, ZFC3H1, CRLS1, ALMS1, TPRA1, CDH8, TXNDC15, GAL, MVD, SLC8B1, GPAT4, ZBTB39, MINDY4B, TSEN2, CYTIP,
MTFR2, DOC2B, HAUS8, ZNF784, NAT9, KDM4C, ZNF462, TTC7A, FNDC3A, TEAD4, DOCK2, GALNT16, SEMA4F, AMN, GAB4, FOXJ2, RALB, COL4A6, ATOX1, TMEM128, NMNAT3, PPFIA3, MAPKBP1, GPAM, PCDH8,
WIPF3, DTX3L, TSTD1, SORBS1, ZNF646, TRAPPC10, BICDL2, SERINC4, SPINK4, DST, TMSB15A, ZNHIT6, DYRK3, CTBP1, PALM2AKAP2, ZNF608, ANKRD13B, IER2, NGRN, PTGIR, ATXN2, SH3RF1, RASSF5, TMEM98, LRFN1,
COX19, RFWD3, TMEM208, ATG2A, MYO3B, SERTAD4, DNAJB14, SRPRB, TDRD12, SATB1, AFAP1, CD37, SGPP2, TNRC18, SLC41A3, SCARB2, SI, FUZ, HDHD5, VPS37C, DNAH3, SLC22A13, ABCC3, RBM10, SYTL4,
SENP1, LEKR1, HSPA4L, FBXL6, TTL, STING1, PWWP2A, LAMTOR1, SACK1C, TMC8, CEP57, METTL18, PRKD3, TTC19, RPS6KA5, RPS6KA6, ZFP91, COPS6, TXNDC16, CREB3L4, DHRS4L1, DHX30, SCML2, JADE2, AKR7L,
ZNF423, TMEM185B, ZC2HC1C, MAD2L1BP, DHRS4L2, HYAL4, CENPE, KCNJ16, GP9, CTBP2, PARVG, HASPIN, SIPA1L3, TMEM255A, NDUFB3, ANKRD11, COL13A1, CCNDBP1, TEPSIN, MRPL49, TTF2, ZDHHC9, PRRT3, ROMO1, COMMD6,
VGF, LURAP1, ATP23, IP6K1, PALD1, PANX3, IQGAP3, AADACL2, HNRNPH3, E2F2, ELMO1, CERS1, CRYBG2, SLC46A2, CAAP1, DHX33, EVI5L, ZNF407, METTL24, ADAMTS14, RPL37AP8, SLITRK6, RGS9BP, CREBZF, LMCD1,
MAPKAP1, IRF2BPL, MRPL42, LENG8, CCDC160, RUMY3, ZBTB7C, FBXL16, PREB, BRCC3, EIF3K, KATNAL1, ERICH2, MTTP, WARS1, ADAM12, PTMS, MAML1, STARD4, ELMO3, TXNDC12, SETDB2, GLYCTK, HDAC5, LRRC7,
ANKRD40, MBD5, LRP3, RNF4, CDC42SE2, TRRAP, ZCCHC2, MOV10L1, CCDC171, FDXACB1, SYTL1, CFAP70, RNF215, PATZ1, TIMELESS, CSNK2A1, STRCP1, TMPPE, SIK3, PIGS, WDR70, GEN1, DENND4C, ACP2, MEF2A,
LTN1, FGL1, RABEP2, BUB1, SETBP1, LRIG3, HCN1, RBM6, TTC17, ZDHHC3, HTRA3, NYNRIN, TMEM254, IFITM5, ARFGEF2, FOCAD, TP53I13, PSD2, PCDH11X, POLH, C4B_2, CSMD2, KCNG3, IGSF10, MYO1G,
G6PC3, ARHGEF4, EARS2, ABCC10, TP53INP2, ARL14EP, DNAJB2, TENM3, CREM, TMEM14A, IGLON5, MYO5C, DHRS4, UGT8, MDH2, ZBTB40, SCUBE3, ABCA3, SLC31A2, POLDIP3, ARMC10, SIMC1, LRRC8E, TBC1D4, PRRG1,
ARHGEF40, HRC, FAM234A, TKT, VSTM5, HERC3, PELP1, SIKE1, CNDP1, PTGR2, ELL3, ANKLE1, NDUFC2, GRK6, BARX2, TACC2, DMWD, MSANTD1, PDE4DIP, ZFAT, ARMC9, PROB1, TBATA, CACTIN, MLF1,
TBC1D9B, SRRM2, POLR2L, ZXDB, RTEL1, ZNF513, DPH6, DPEP2, OLFML1, IQUB, JTB, SLC6A11, RNF8, SLC5A8, FTL, C4B, TP53BP1, MTR, MRPL51, NINL, DCUN1D3, POP1, TUBGCP4, CDK18, GALT,
MRPL55, SYT15, JMJD4, DCSTAMP, FBXO33, CITED1, SNTB2, ARMC6, SLC7A13, CD53, DPP10, DIS3L2, CNBD1, SHPRH, GRAMD1C, MCUR1, SF3B2, KIF13A, HOMER2, TXNDC11, FOXL2, L3HYPDH, SLC22A15, KLHDC2, ARHGEF37,
LPXN, KIF22, ZNF76, SLC66A2, PDXP, VMA21, TMEM63A, ATP5MK, KLHL14, FAM149A, MTPAP, MAPRE2, SLC25A19, NUDT19, CCS, TMEM47, AAMDC, KLHL7, FADS6, ATAD2, OLAH, PDE4A, MARS2, DDR1, FAM114A2,
VPS9D1, SCAF1, SCUBE1, NDUFAF3, GRAMD1B, NCOA5, CGREF1, ZBTB43, RASA2, HERC4, FBXO31, NEURL4, SLC20A2, KRTCAP2, MYL4, GASK1A, PIGH, FAM181B, DYNC2I1, CARMIL2, PARG, TSFM, POLR1D, GALNT15, SLX4IP,
SRPK2, UBE2U, SYDE2, FERMT1, TMEM87A, ITGB7, SELENOI, ZDHHC1, PAMR1, CD302, ZBTB8A, EML5, PHGR1, MAT2B, EGFLAM, ECI2, DSN1, DDX17, MAP7D3, FAM180A, FRS3, SAMHD1, MAN2B2, TAF1C, IGSF6,
PROSER1, CLTRN, KLHL2, TERF2IP, MMS19, SLC25A34, SLC25A48, REXO4, SLC25A24, BOLA2B, CYSTM1, GFOD1, CCDC88A, RPS19BP1, SUSD2, APCS, DALRD3, LONRF2, MRPL1, ABLIM2, PCSK6, NABP2, CLRN2, RNF157, CCDC69,
GALNTL6, E2F3, LEPROT, TUSC3, CCDC167, LMLN, MTNR1A, COG4, CD28, TTC9, FAM13A, VSTM2B, KANK1, SH3BP2, CIRSR, WDR6, CCDC107, DEDD, CDH23, TFPT, BABAM1, PARP4, NTF4, BRWD3, G0S2,
PPEF2, NLRC5, KCNN2, SH3BP1, VPS16, GATAD2B, IRS1, ANKRD50, MRPL32, CLTB, SPHK2, ESM1, ARFGAP1, GTSF1, HSPH1, MTERF1, KCNA3, CD109, FRRS1L, AIFM2, PREX2, DBNDD2, DENND1C, BRICD5, RABGAP1L,
REEP1, ARHGAP18, FAM161B, KGD4, EGR3, ABCD4, SNX25, HOOK3, SKIC3, CCNJL, RUSC1, DNAJC25-GNG10, SMIM7, SCAF8, GALNT9, KLC2, KLHL3, MRPL34, ZCCHC4, SDR42E2, METTL4, ATP5MC2, NUP54, HS1BP3, PALM3,
AKR7A2, THSD1, DRC9, PTDSS2, CDCA7L, UROC1, TMED6, ANAPC13, OTOG, PLIN5, E2F6, CAPN12, MZT2B, SKOR2, GPHRA, SARAF, KCTD15, PRIMPOL, TDRKH, EPCAM, ATP5F1B, ABHD14B, TRPM2, AIPL1, MASP1,
SNX22, CACHD1, SREK1IP1, FBRS, FBLN7, ZNF706, DDX11, EIF3F, CNTLN, CPXM2, ATP8B4, PKD1, CDC6, TMEM17, CDH4, SLC25A17, TCP11L2, VPS13C, SYDE1, TEKT4, TAL1, RAI2, RAMP1, GEMIN7, RRP8,
TRMT10A, ARMC7, WDFY3, DTWD2, MTERF4, RIN3, COA4, SLC4A3, ZFYVE1, LSM3, SEL1L3, SMARCC2, CDC37, OTOS, DNAH8, HMGXB3, FCHO1, ANGPT4, CFAP65, MRPS35, SH2D1B, GRXCR1, ARHGAP24, PCNX3, IL36R,
SLC5A10, LYRM7, KPNA6, AASDHPPT, MPLKIP, IRF3, SEC24A, KLHL4, USP24, MYOM3, STARD9, FIS1, KCNA4, ZNF518B, ADCY9, CLCF1, SYMPK, SLC75A1, CYP27B1, KANK2, TPCN2, DEK, ALKBH1, CARD11, MAP1B,
ZNF318, NRBP1, FBXO48, NWD1, MTO1, SYPL2, ACTR3, RBPMS, GIPC3, RIBC2, SPEF1, MAP3K2, DNAI2, NIPAL4, ARRDC3, BOD1L1, MAST2, CCDC142, GAL3ST4, USB1, TSSC4, SYS1, OTOA, ERICH1, MOCS1,
SNTA1, PCDH9, CD93, LGR4, LIG1, POFUT4, PPP2R2D, LAMA2, ENDOU, LIG3, RSPH10B2, SVEP1, ACER2, ANAPC4, RALGAPA2, ENO4, LRRC41, PLB1, NCKIPSD, RPTOR, PREX1, LRRC75A, TSHZ2, TMCC2, MZT2A,
EXO5, USP21, EPG5, TSPYL6, PLEKHO2, VMA22, GPR31, ZBTB11, DNLZ, PRKD1, CHD1, PDZD8, MDP1, ADAMTSL4, PPIP5K2, FNIP2, APLF, MFSD2B, ADCK2, JAKMIP3, LETMD1, CRISPLD2, DHX36, ARID3A, EPB41L2,
FOXRED1, PPID, RPS20, TBC1D24, NSMCE2, WFDC8, UNC93B1, ARMC8, ZNF219, CYTH2, SHISA2, TMED8, MCPH1, LHFPL4, AOC2, ZNF385C, PCDH11Y, CDIP1, SDSL, HECTD2, IGFALS, PPP5C, WDR25, KRT222, MEAF6,
PLEKHA4, STX1A, POLR1G, SLITRK4, TRAPPC8, LLPH, ANKRD13D, MED17, EIF1B, POLR3A, AKIP1, ALPK1, FAM135B, WBP1, FAT4, NUP153, PDE1A, SNX16, COQ2, SMG9, CLP1, EI24, TSPAN4, PAGR1, RNF20,
PIM3, MIMS2, LYRM9, MIIP, MTFP1, RLIM, FGFBP3, THAP1, ATXN7, KHDRBS3, ATP7B, CTIF, MRPS28, ATF7IP2, SORL1, TARS3, DHX35, ANO6, CCDC77, GPN1, BAHCC1, PI16, SLC9A1, MGST3, RNF5,
RNF19A, PPIL3, NOP14, NAA30, MPRIP, CFAP91, RB1CC1, BCL11B, CCDC71, ZC3H8, ERP27, ATG7, EMB, MTHFS, TBL1XR1, USP38, WBP4, ZBTB26, RMDN1, GAN, SSTR5, INTS14, ZNF672, PARP8, MAP3K8,
EEF1E1, VPS37D, DHX29, TMEM134, ST7, IGSF8, PCDH20, WDR83OS, RBBP8NL, CCDC97, THOP1, SLC66A1, FNIP1, RSL1D1
